Bivalirudin Action Pathway
Mus musculus, SMPDB, Enrichment Map gene sets

Identifier: SMP0000277
Note: members projected from human orthologs

Genes (20):
F9 Fga F5 Klkb1 F11 F10 F3 F7 Ggcx F13b F8 F13a1 Vkorc1 F12 F2 Fgb Col1a1 Fgg Plg Plat
